Relations of Homo sapiens CKS1B in MSigDB transcription factor motif sets, through Pathway Commons

CKS1B has its expression controlled by AHR; ELK1; ETS1; ETS2; ETV7; GABPA; GABPB1; GABPB2; HNF4A; KAT2B; MAZ; NR1H4; NRF1; PAX4; PITX2; SMAD1; SP1; STAT1; TEAD1.